Organism: Homo sapiens
Source: Enrichr library Rummagene signatures
Set type: gene sets mined from supplementary tables of open-access papers
Resource: https://rummagene.com/

Labelled down (2004):
AAK1, ABAT, ABCA1, ABCA2, ABCA5, ABCB6, ABCC10, ABCD3, ABHD17B, ABHD2, ABHD6, ABI2, ABITRAM, ABLIM1, ABRACL, ACACB, ACAD8, ACADM, ACAP2, ACAP3, ACAT2, ACBD4, ACBD5, ACKR3, ACO1,
ACOT13, ACOX1, ACOX3, ACP6, ACSL1, ACTR2, ADAMTS1, ADAMTS5, ADCY6, ADCY9, ADD1, ADD3, ADGRL1, ADGRL2, ADNP, ADO, AFF1, AFF4, AGAP3, AGFG1, AGL, AGO1, AGO4, AGPS, AHCTF1,
AHNAK, AHNAK2, AHR, AJUBA, AK3, AKAP1, AKAP9, AKR1A1, AKR1B1, AKR1C1, AKR1C2, AKR1C3, AKR1C4, AKR7A2, AKR7A3, AKR7L, AKT3, ALAD, ALDH3A2, ALDH7A1, ALDOC, ALG1, ALG13, ALG1L2, ALS2,
AMFR, AMOTL2, AMT, ANAPC4, ANAPC7, ANGEL2, ANGPTL6, ANK3, ANKFY1, ANKH, ANKHD1, ANKHD1-EIF4EBP3, ANKRA2, ANKRD13A, ANKRD13D, ANKRD49, ANKRD6, ANKRD9, ANO10, ANO6, ANP32A, ANP32CP, ANP32E, ANPEP, ANTXR1,
ANXA4, ANXA8, ANXA8L1, AP3S2, AP4E1, AP5M1, APCDD1, APEX1, APIP, APLP2, APPBP2, APPL1, APTX, ARF3, ARHGAP19, ARHGAP21, ARHGAP32, ARHGAP35, ARHGAP5, ARHGDIB, ARHGEF5, ARHGEF9, ARID1A, ARID1B, ARID2,
ARID5B, ARIH1, ARL4A, ARL4C, ARL5A, ARL6IP5, ARMC8, ARMCX5-GPRASP2, ARMCX6, ARNT, ARRDC3, ARRDC4, ASAP1, ASB13, ASB7, ASB8, ASF1A, ASH1L, ASIC1, ASPM, ASXL1, ATF7, ATF7IP, ATG14, ATG2B,
ATL1, ATM, ATN1, ATOSA, ATP1B1, ATP2B4, ATP5F1C, ATP5F1E, ATP5F1EP2, ATP5IF1, ATP5MJ, ATP6V1A, ATP7A, ATP7B, ATRX, ATXN7, AUH, AUNIP, AXL, B3GNT6, B4GALT1, BABAM1, BABAM2, BAZ2B, BBOX1,
BBS1, BBS2, BBS4, BBX, BCAP29, BCKDHA, BCL11A, BCL6, BDH2, BEX3, BHLHA15, BHLHE41, BICC1, BICD2, BICRAL, BIVM, BLNK, BLTP1, BLTP3A, BLVRB, BMPR1A, BMPR2, BNIP3, BOC, BPTF,
BRAF, BRAT1, BRD10, BRD3, BRD8, BRIP1, BRWD3, BTBD3, BTG2, C1RL, C1S, C2CD5, CA2, CA5B, CABYR, CACHD1, CACNB3, CACNG4, CACYBP, CALCOCO1, CALD1, CALM3, CAMK2G, CAMSAP1, CAMSAP2,
CAND1, CAP2, CAPN3, CAPN7, CARF, CARHSP1, CASKIN2, CASP1, CASP2, CASP6, CASP8, CASP8AP2, CAT, CAV1, CAVIN3, CBFA2T2, CBL, CBR1, CBR4, CBX1, CBX3, CBX5, CBX6, CC2D1A, CCAR1,
CCDC14, CCDC191, CCDC28A, CCDC39, CCDC50, CCDC6, CCDC8, CCDC80, CCDC85B, CCL2, CCL28, CCNG1, CCNL1, CCSAP, CCSER2, CD109, CD200, CD44, CD47, CDC14B, CDC14C, CDC16, CDC25B, CDC27, CDC40,
CDC42EP3, CDC42EP4, CDC42SE1, CDC42SE2, CDC7, CDCA2, CDCA7, CDK19, CDK5, CDK6, CDKN1B, CDKN2A, CDKN2B, CDR2, CDR2L, CDS1, CDV3, CEL, CELSR1, CELSR2, CENATAC, CENPU, CENPV, CEP162, CEP43,
CEP44, CEP68, CEP78, CERK, CERS6, CFAP251, CFAP44, CFAP91, CFB, CFL2, CFLAR, CGGBP1, CGN, CHD2, CHD4, CHD6, CHD8, CHFR, CHI3L1, CHRM5, CHRNE, CHURC1-FNTB, CIAO2A, CIRBP, CIT,
CKAP2, CKB, CKLF, CKS1B, CLASP1, CLCA4, CLCC1, CLCF1, CLDN1, CLDN15, CLDN8, CLIC3, CLIP1, CLIP4, CLK1, CLK2, CLK4, CLNS1A, CLP1, CNN3, CNNM3, CNOT4, CNP, CNPY2, CNTN1,
CNTNAP3, CNTNAP3B, CNTNAP3C, COA3, COASY, COBLL1, COG1, COL11A1, COL12A1, COL1A1, COL1A2, COL27A1, COL5A1, COL5A2, COMMD3, COMMD7, COMMD9, COP1, COQ3, COQ4, COQ9, CORO6, COX4I1, COX5A, COX6A1,
COX7B, CPNE2, CPOX, CPSF4, CPSF6, CPT1B, CRBN, CREB3L2, CREB3L4, CREBL2, CRIPT, CRLF3, CRYAB, CRYBB2, CRYZL1, CSAD, CSNK1G1, CSPP1, CSRP2, CSTF3, CTBP1, CTDSP2, CTDSPL, CTNND1, CTPS2,
CUEDC2, CUL4B, CWC15, CXADR, CXCL14, CXXC5, CYB561A3, CYB5A, CYP1A2, CYP1B1, CYP2R1, CYP39A1, CYTH3, DAG1, DALRD3, DAPK1, DBF4, DBI, DCAF5, DCAF8, DCBLD2, DCP2, DCTN3, DDB2, DDHD2,
DDX11, DDX11L8, DDX12P, DDX17, DDX6, DEAF1, DENND11, DENND1B, DENND2B, DENND4B, DENND4C, DEPP1, DESI1, DHCR24, DHCR7, DHFR, DHFR2, DHRS3, DHTKD1, DHX30, DHX32, DHX40, DHX8, DIDO1, DIP2C,
DKK1, DKK3, DLGAP1, DLL1, DMD, DMTF1, DMXL2, DNAJB4, DNAJC13, DNAJC6, DOCK5, DOCK7, DOCK9, DOP1A, DPCD, DPP7, DRC11, DRC9, DSP, DST, DSTN, DSTYK, DTWD1, DTX3L, DTX4,
DTYMK, DUS2, DUSP22, DUSP3, DVL2, DYNC1LI2, DYNC2I2, DYNC2LI1, DYNLL1, DYNLL2, DYRK1A, DZANK1, DZIP1, ECHDC1, EEF2K, EFCAB14, EFHC1, EFNA1, EFNB3, EFS, EGFR, EHD2, EHD3, EHF, EHMT1,
EHMT2, EID2, EIF2B1, EIF2B4, EIF4E2, EIF4G3, ELAVL1, ELF1, ELF2, ELMO2, ELMO3, ELMOD3, EML3, EMP2, ENAH, ENPP5, ENTREP1, ENTREP3, EOLA1, EOLA2, EPB41, EPB41L4B, EPC1, EPHA1, EPHA4,
EPHX1, EPM2AIP1, EPN3, EPS8L2, ERAL1, ERBB2, ERBB3, ERBIN, ERCC5, ERMARD, ESD, ESRP2, ESS2, ETAA1, ETV6, EVA1C, EVL, EXD2, EXOC3, EXOG, EZH1, EZH2, F2R, F8A1, F8A2,
F8A3, FADS2, FAHD1, FAHD2A, FAHD2B, FAM13A, FAM168A, FAM171A1, FAM234B, FAM76B, FANCF, FANCG, FANCL, FARP1, FAT2, FBXL2, FBXO22, FBXO32, FBXO46, FBXO6, FBXO9, FBXW7, FCHO2, FDX1, FECH,
FEM1B, FGD4, FGF1, FGF11, FGF22, FGFR2, FHIP2A, FHOD3, FIGN, FKBP1B, FKBP3, FLOT1, FLOT2, FMC1, FMC1-LUC7L2, FMR1, FN1, FNBP1, FNBP1L, FNDC3B, FNTB, FOCAD, FOSL2, FOXK2, FOXN2,
FOXO1, FOXP1, FPGT, FRMD4A, FTL, FXYD3, FZD1, FZD4, FZD7, GAB1, GABBR1, GABPB2, GABRP, GALNT11, GALNT2, GALNT5, GALT, GAS1, GATA3, GATA6, GATAD1, GATAD2B, GATD3, GBP1, GBP2,
GBP3, GCA, GCC2, GCLC, GCLM, GFOD1, GFRA4, GGPS1, GLCCI1, GLIS1, GLIS3, GLOD4, GLS, GLT8D1, GMPR2, GNAL, GNAS, GNG12, GNPAT, GNPTG, GNRH1, GOLGA1, GOPC, GORAB, GPALPP1,
GPC4, GPD1L, GPNMB, GPR155, GPRASP2, GPRC5C, GPSM2, GPX2, GRAMD2A, GRB2, GRHL2, GRHPR, GRIA3, GRTP1, GSE1, GSN, GSTM1, GSTM2, GSTM5, GSTO2, GSTT2, GSTT2B, GTF2I, GTPBP8, GUCY1A1,
GUCY1B1, GULP1, GYG1, H1-10, H1-2, H1-4, H2AC7, H2BC5, H3C13, H3C14, H3C15, HACE1, HADH, HAPSTR1, HAUS1, HAUS3, HDAC1, HDHD2, HEATR1, HEBP1, HEBP2, HELZ, HEPH, HERC1, HES2,
HEXIM1, HFE, HGH1, HIBADH, HIBCH, HILPDA, HINFP, HIP1R, HIPK3, HLTF, HMCN1, HMG20B, HMGA2, HMGN2, HMGN3, HNRNPC, HNRNPCL1, HNRNPCL2, HNRNPCL4, HNRNPH1, HNRNPH3, HNRNPL, HNRNPU, HOXA1, HOXA3,
HOXA5, HOXA7, HOXA9, HOXB2, HOXC6, HOXC9, HP1BP3, HPS1, HPS3, HPS5, HS6ST1, HSD3B7, HSF2, HSPA1A, HSPA1B, HSPB1, HSPB6, HSPB8, HSPBAP1, HTATIP2, HUWE1, ICAM1, ICE2, ID2, ID3,
ID4, IDH1, IDH2, IFIH1, IFITM1, IFITM3, IFNLR1, IFT22, IFT27, IFT52, IFT80, IFT81, IGF1R, IGFBP5, IGFBP7, IGSF3, IHH, IL17D, IL17RA, IL17RB, IL27RA, IMPA2, ING4, INHBA, INHBC,
INPP4A, INPP5D, INPP5E, INPPL1, INSR, INTS14, INTS6L, INTS8, INVS, IP6K2, IQCE, IRAK1BP1, IRF2, IRF5, IRS2, IRX1, IRX2, IRX3, IRX5, ISCA2, ISCU, ITGAE, ITGB8, ITGBL1, ITSN1,
IVNS1ABP, JADE1, JAG2, JAK1, JAZF1, JDP2, JMJD1C, JMY, JPH2, JRK, KANK4, KBTBD7, KCNK4, KCNS3, KCTD3, KDM3A, KDM3B, KDM4A, KDM4B, KDM6A, KHDC1, KHDC1L, KIAA0753, KIAA1217, KIF11,
KIF1B, KIF20A, KIF3A, KIF3C, KIFBP, KIFC2, KLC4, KLF14, KLF4, KLF8, KLHDC1, KLHDC2, KLHL13, KLHL24, KLHL7, KLHL8, KLK7, KLK8, KMO, KMT2A, KMT2C, KMT2E, KNL1, KPTN, KREMEN1,
KRIT1, KRT23, KYAT1, L3MBTL1, LACTB2, LARP1B, LARP4, LARS2, LASP1, LATS1, LCA5, LCOR, LCORL, LDB1, LDOC1, LEPR, LFNG, LGALS1, LGALS3, LGALS8, LGALSL, LGR4, LHFPL6, LIAS, LIFR,
LIG1, LIMD1, LIMK2, LIMS1, LINGO2, LINS1, LMCD1, LMO7, LMX1B, LOXL2, LPAR6, LPCAT4, LRATD1, LRIG3, LRP11, LRP4, LRR1, LRRC37A, LRRC37A2, LRRC37A3, LRRC37B, LRRC57, LRRN1, LSM5, LSM6,
LSM8, LSS, LTB4R, LTBP2, LUC7L3, LXN, LYN, LYPLAL1, LYSMD4, LYST, LZTS2, M6PR, MAF, MAGI1, MAGI3, MALSU1, MAML2, MANEA, MAP2K5, MAP3K12, MAP3K2, MAP3K3, MAP3K5, MAP4, MAP4K5,
MAPK7, MAPK8IP3, MARCKS, MARCKSL1, MARF1, MARK1, MARVELD1, MAT2B, MATCAP2, MATN2, MBD5, MBNL1, MBNL2, MCC, MCCC1, MCCC2, MCM6, MCM7, MCM9, MDFIC, MDH1, MDM2, MDM4, MED13, MED13L,
MED23, MED31, MEGF9, MEIS1, MEIS2, MEN1, MEST, METTL13, MFAP3L, MFF, MGARP, MGAT4B, MGAT5, MGME1, MGP, MGST1, MGST3, MIB2, MICA, MICALL2, MICB, MID1, MIF, MINDY3, MINK1,
MIP, MIPEP, MIS18BP1, MITF, MKRN1, MKRN2, MKRN4P, MLLT10, MLLT11, MLLT6, MLXIP, MMP2, MMP24, MOB3B, MORN2, MOSPD1, MPC1, MPDZ, MPHOSPH8, MPHOSPH9, MPPE1, MPRIP, MPZL2, MR1, MRE11,
MRPL19, MRPL30, MRPL33, MRPL34, MRPL35, MRPL37, MRPL41, MRPL43, MRPL57, MRPL9, MRPS14, MRPS15, MRPS24, MRPS27, MRPS33, MRTFA, MRTFB, MSH5, MSI2, MTA3, MTCL1, MTERF2, MTF2, MTFMT, MTFR1,
MTFR1L, MTIF3, MTMR11, MTMR4, MTR, MTUS1, MTX3, MUC1, MUC5AC, MVB12B, MXI1, MYBL1, MYCBP, MYH10, MYL6, MYLK, MYO18A, MYOF, MYT1, N4BP1, N4BP2L2, NAA16, NAB1, NAGPA, NAPA,
NAPEPLD, NASP, NAV1, NAV2, NCAPD3, NCK1, NCOA1, NCOA2, NCOR1, NDN, NDUFA11, NDUFA2, NDUFA6, NDUFB1, NDUFB10, NDUFB11, NDUFB4, NDUFC1, NEBL, NEDD1, NEIL1, NEK1, NEK3, NEK6, NEK7,
NELFA, NELL2, NEXN, NF1, NF2, NFE2L3, NFIA, NFIB, NFIC, NFIX, NFS1, NHS, NHSL3, NID1, NIF3L1, NIN, NIPBL, NIPSNAP1, NIPSNAP2, NISCH, NIT2, NKTR, NLGN4X, NLGN4Y, NLRX1,
NME4, NMI, NMT2, NNAT, NNT, NOD1, NOL3, NPL, NPRL2, NQO1, NR1H3, NR2C2, NR2F2, NR2F6, NRBP2, NRDC, NREP, NSD3, NSF, NSFL1C, NSL1, NSMCE4A, NT5C2, NT5DC1, NTAN1,
NTF4, NTPCR, NUAK1, NUCKS1, NUDT12, NUDT22, NUMA1, NUP210, NUP42, OAT, OBSCN, OBSL1, OGA, OGFRL1, OGT, OLFML2A, OMA1, OR2F1, OR2F2, ORC4, OSBPL10, OSBPL1A, OSBPL3, OSBPL9, OSER1,
OSGEPL1, PABPN1, PACS2, PAFAH1B3, PAGR1, PAK1, PAK4, PALMD, PALS1, PAM, PAMR1, PAN2, PANK3, PAPOLA, PAPOLG, PARP12, PARP8, PARS2, PASK, PATJ, PAWR, PAXBP1, PAXIP1, PBX1, PBX3,
PBXIP1, PCDH19, PCDHGC3, PCF11, PCGF3, PCLAF, PCLO, PCM1, PCMTD1, PCNA, PCNP, PCNT, PCYOX1, PDCD1LG2, PDCD4, PDCD5, PDE1C, PDE4D, PDE4DIP, PDE6D, PDE7A, PDPR, PDS5B, PDZRN3, PER1,
PER2, PEX1, PEX11B, PGAP1, PGM1, PHACTR2, PHACTR4, PHB2, PHC1, PHF10, PHF11, PHF12, PHF21A, PHF3, PHF6, PHIP, PHKB, PHLDB3, PHLPP1, PHPT1, PHYH, PIAS1, PIAS2, PIAS3, PIGB,
PIGL, PIGV, PIGZ, PIK3C2A, PIK3C2B, PIK3CB, PIK3R1, PIK3R3, PIK3R4, PILRB, PIP5K1B, PIR, PKIG, PLA2R1, PLAAT3, PLAGL1, PLCB4, PLCG1, PLD1, PLEKHA2, PLEKHA5, PLEKHB2, PLEKHF2, PLEKHG2, PLK2,
PLPP1, PLSCR1, PLSCR4, PLXDC1, PLXDC2, PM20D2, PML, PNISR, PNPLA2, POGZ, POLA2, POLD3, POLDIP3, POLI, POLK, POLR2J, POLR2J2, POLR2J3, POLR2K, POLR2L, POLR3GL, POMT1, POP5, POPDC1, POPDC3,
PPA2, PPFIBP1, PPFIBP2, PPHLN1, PPIL3, PPIP5K2, PPM1A, PPM1B, PPM1D, PPM1F, PPME1, PPOX, PPP1R12B, PPP1R16A, PPP1R3B, PPP1R3C, PPP1R3D, PPP1R3E, PPP2R5E, PPP4R3B, PPT2, PPWD1, PRB1, PRB2, PRB3,
PRB4, PRDM2, PRDX2, PREP, PRH1, PRH2, PRICKLE1, PRICKLE2, PRICKLE4, PRIM1, PRKAA1, PRKAB2, PRKACA, PRKACB, PRKAG2, PRKAR2A, PRKCA, PRKCH, PRKCI, PRKD2, PRKD3, PRKRA, PRKX, PRKY, PRMT2,
PRODH, PROM1, PROM2, PRORP, PRPF18, PRPF39, PRPSAP1, PRRC2B, PRRX1, PRSS12, PRSS23, PRSS33, PRXL2B, PSIP1, PSMB4, PSMB9, PSME4, PSPH, PTAR1, PTCD2, PTEN, PTGFRN, PTGR1, PTK2, PTMA,
PTN, PTPN4, PTPRK, PTPRO, PTTG1, PTTG2, PTTG3P, PURA, PXK, PYGL, PYROXD2, R3HDM1, RAB11FIP2, RAB13, RAB27A, RAB28, RAB29, RAB30, RAB33B, RAB34, RAB3GAP1, RAB3IP, RAB40A, RAB40AL, RAB40B,
RAB40C, RAB4A, RAB7B, RABGAP1L, RABL2A, RABL2B, RACGAP1, RAD21, RAD51C, RAD52, RAD54B, RALBP1, RANBP2, RAP1A, RARRES1, RASAL2, RASSF4, RASSF9, RAVER2, RBBP6, RBBP8, RBBP9, RBL2, RBM14, RBM14-RBM4,
RBM17, RBM26, RBM39, RBM4B, RBM5, RBMS2, RBMS3, RBMX2, RBPMS, RCBTB1, RCBTB2, RCHY1, RCOR3, RECK, RECQL5, REPIN1, REPS1, RERE, RETREG2, REV3L, REXO2, RFC4, RFX2, RFX5, RFX7,
RFXAP, RGL2, RGS2, RHOBTB3, RHOQ, RHOT1, RIC8A, RIGI, RIMKLB, RIMS2, RIN2, RIPK4, RMDN1, RMP64, RNASE1, RNASE4, RNASEH2A, RNASET2, RNF115, RNF135, RNF144B, RNF152, RNF187, RNF207, RNF213,
RNF217, RNF38, RNF44, RNPC3, RNPEP, ROCK2, ROR1, RPA1, RPL13A, RPL37A, RPL37AP8, RPL39, RPP38, RPRD1A, RPRD2, RPS16, RPS18, RPS19, RPS25, RPS27, RPS27L, RPS28, RPS5, RPS7, RPUSD3,
RRAGC, RSBN1, RTL8A, RTL8B, RTL8C, RTN3, RUFY1, RUFY3, RUNX1, RUSC1, RWDD3, S100PBP, S1PR5, SAC3D1, SACK1D, SAMM50, SAP30, SARS2, SASH1, SATB1, SAV1, SAXO6, SCAF11, SCAF4, SCAI,
SCARA3, SCD, SCHIP1, SCML2, SCN4B, SCNN1A, SCO2, SCP2, SCPEP1, SCRN2, SCRN3, SDK2, SDR39U1, SEC16B, SEC22C, SEC24B, SEC61A2, SECISBP2, SELENOH, SELENOP, SELENOW, SEMA3A, SEMA3F, SEMA4D, SEMA4F,
SEMA4G, SEMA5A, SEMA6A, SEPHS1, SERAC1, SERF1A, SERF1B, SERF2, SERPINA3, SERPINB13, SERPINB3, SERPINB4, SERPINF1, SESN1, SESN3, SETD4, SETMAR, SFPQ, SFSWAP, SFTPB, SFXN1, SFXN3, SGSM2, SH3BGRL, SH3BP5,
SH3D19, SH3RF2, SH3YL1, SHANK2, SHPRH, SHROOM3, SIAE, SIN3B, SIRAL2, SIRT3, SIX3, SIX5, SKAP2, SKIC3, SKP2, SLAIN2, SLC11A2, SLC12A2, SLC12A6, SLC24A1, SLC25A12, SLC25A16, SLC25A23, SLC25A27, SLC25A28,
SLC25A36, SLC25A40, SLC26A7, SLC27A2, SLC27A3, SLC2A12, SLC34A2, SLC35F6, SLC39A10, SLC44A2, SLC5A6, SLC7A1, SLC9A7, SLX1A, SLX1B, SLX4, SLX4IP, SMAD1, SMAD5, SMARCA2, SMARCC2, SMC2, SMC6, SMN1, SMN2,
SMUG1, SNAP29, SNAP47, SNAPC3, SNAPC4, SNCA, SNN, SNRNP48, SNTB2, SNUPN, SNX1, SNX13, SOCS2, SOCS5, SOD2, SORBS2, SORT1, SOS1, SOSTDC1, SOX4, SOX9, SP1, SPA17, SPAG16, SPARC,
SPATA18, SPATS1, SPEN, SPG7, SPIDR, SPN, SPRY4, SRD5A1, SREK1, SRPX, SRRM1, SRRM2, SRSF11, SSBP2, SSBP3, SSH2, SSH3, SSX2IP, ST3GAL6, ST6GAL1, ST6GALNAC2, ST6GALNAC5, STARD10, STARD5, STAT1,
STEAP4, STIM2, STK36, STK38, STMN1, STOML1, STON2, STRADA, STRADB, STRBP, STUB1, STX16, STX17, STX6, STXBP5, SUCLG2, SUDS3, SUFU, SULF2, SULT1A1, SULT1A2, SULT1A3, SULT1A4, SUMO2, SUOX,
SUPT20H, SWAP70, SYMPK, SYNE2, SYNPO2, SYNRG, SYT8, SYTL2, TAB2, TAB3, TAF4, TAGLN, TALDO1, TASOR, TATDN2, TAX1BP3, TBC1D32, TBC1D4, TBC1D5, TBC1D8, TBC1D8B, TBCC, TBX6, TCF12, TCF3,
TCF4, TCF7L1, TCF7L2, TCFL5, TCP11L1, TCP11L2, TCTA, TDP1, TEAD1, TEAD2, TENT4B, TENT5A, TENT5B, TFAP2A, TFB1M, TFCP2L1, TFDP1, TFDP2, TFDP3, TFEB, TGFB1I1, TGFB2, TGM5, TGOLN2, THBS1,
THBS3, THEM4, THRAP3, THRB, THSD1, THYN1, TIA1, TIAL1, TIGD2, TIMM10B, TINCR, TIPE2, TK1, TLE1, TLE4, TLK1, TLR1, TM4SF1, TM7SF3, TMEM126B, TMEM138, TMEM14A, TMEM185A, TMEM237, TMEM42,
TMEM43, TMEM80, TMEM94, TMPO, TMPRSS3, TMTC1, TNFAIP2, TNFSF10, TNNI2, TNRC6A, TNS1, TNS3, TOGARAM1, TOMM40L, TOP2B, TOP3A, TOPBP1, TP53INP1, TP73, TPD52, TPD52L1, TPGS2, TPM1, TPM2, TPRG1L,
TPST2, TRADD, TRAF3, TRANK1, TRIAP1, TRIB2, TRIM2, TRIM32, TRIM35, TRIM38, TRIM47, TRIM50, TRIM59, TRIM6, TRIM62, TRIM68, TRIO, TRMT5, TRPS1, TRPT1, TRUB1, TSC22D3, TSHZ1, TSHZ3, TSLIG3C,
TST, TTBK1, TTC13, TTC3, TTC39C, TTC8, TTC9C, TUBA1A, TUBD1, TUBGCP3, TULP3, TULP4, TUT4, TUT7, TXN2, TYMS, TYSND1, UACA, UBA3, UBA7, UBAC1, UBE2D1, UBE2E3, UBE2Q1, UBE2R2,
UBE4B, UBN1, UBR2, UBR5, UBXN2A, UGP2, UGT1A10, UGT1A7, UGT1A8, UGT1A9, UGT8, UHMK1, UHRF1, ULK1, ULK2, UNG, UNK, UPF3A, UQCR10, UQCR11, URGCP, UROS, USF3, USP1, USP15,
USP21, USP22, USP28, USP30, USP31, USP35, USP46, USP48, USP54, USPL1, UVSSA, VAMP1, VAMP2, VAMP4, VAMP8, VANGL2, VAT1, VAV3, VCAN, VDAC3, VGLL4, VIPAS39, VIPR1, VMP1, VOPP1,
VPS13B, VPS13C, VPS26B, VPS36, VPS45, VPS52, VSNL1, VTCN1, VWA1, WAC, WASF1, WASF2, WASF3, WASHC2A, WASHC2C, WBP1, WDFY1, WDFY3, WDR19, WDR20, WDR33, WDR47, WDR5, WDR5B, WDR91,
WDSUB1, WEE1, WNK1, WRAP73, WWP1, WWP2, XPO1, XPR1, XYLT2, YPEL3, YTHDC1, YTHDC2, YTHDF3, YY1, ZBTB16, ZBTB20, ZBTB25, ZBTB26, ZBTB33, ZBTB4, ZBTB44, ZBTB47, ZBTB5, ZBTB8A, ZC2HC1A,
ZC3H11A, ZC3H11B, ZC3HAV1, ZCCHC2, ZDHHC12, ZDHHC13, ZDHHC21, ZEB1, ZFP3, ZFP64, ZFP90, ZFYVE21, ZFYVE26, ZHX1, ZKSCAN3, ZKSCAN4, ZKSCAN8, ZMAT3, ZMYM1, ZMYM2, ZMYM4, ZMYM5, ZMYM6, ZMYND11, ZNF106,
ZNF117, ZNF148, ZNF18, ZNF235, ZNF260, ZNF266, ZNF280D, ZNF292, ZNF354A, ZNF397, ZNF414, ZNF436, ZNF45, ZNF451, ZNF462, ZNF486, ZNF490, ZNF493, ZNF503, ZNF506, ZNF512B, ZNF518A, ZNF561, ZNF562, ZNF592,
ZNF595, ZNF600, ZNF608, ZNF618, ZNF623, ZNF638, ZNF641, ZNF644, ZNF652, ZNF655, ZNF679, ZNF708, ZNF711, ZNF716, ZNF718, ZNF722, ZNF726, ZNF728, ZNF732, ZNF735, ZNF879, ZNF880, ZNF90, ZNRF1, ZRANB1,
ZSCAN26, ZWINT, ZYG11B, ZZEF1

Gene set: PMC2263127-pone.0001816.s001.xls-Ras Down Bild-Symbol
Study: PMC2263127
